Organism: Acinetobacter baumannii AB5075
Source: iModulonDB, dataset precise139
Method: independent component analysis of an RNA expression compendium
Expression variance explained: 0.41%

Member genes:
- ABUW_6001: replication protein
- ABUW_6002: hypothetical protein
- ABUW_6003: hypothetical protein
- ABUW_0562: transposase inhibitor [Replication, recombination and repair]
- ABUW_0672: transposase inhibitor [Replication, recombination and repair]
- ABUW_1474: threonine efflux protein [Amino acid transport and metabolism]
- tusD (ABUW_1720): sulfur relay protein TusD/DsrE [Inorganic ion transport and metabolism]
- ABUW_2144: hypothetical protein
- ABUW_3419: hypothetical protein
- ABUW_3514: transporter, LysE family [Amino acid transport and metabolism]
- ABUW_4082: hypothetical protein
- ABUW_4083: hypothetical protein

iModulon: Unc-4 iModulon
Function: Uncharacterized iModulon 4
Category: Uncharacterized
